Gene list: COPS4
Species: Homo sapiens
Database: Harmonizome dataset Pathway Commons Protein-Protein Interactions
Description: COP9 signalosome subunit 4. This gene encodes one of eight subunits composing COP9 signalosome, a highly conserved protein complex that functions as an important regulator in multiple signaling pathways. The structure and function of COP9 signalosome is similar to that of the 19S regulatory particle of 26S proteasome. COP9 signalosome has been shown to interact with SCF-type E3 ubiquitin ligases and act as a positive regulator of E3 ubiquitin ligases. Two transcript variants encoding different isoforms have been found for this gene. [provided by RefSeq, Apr 2012] (NCBI Entrez Gene Database, 51138)
Link: http://www.ncbi.nlm.nih.gov/gene/51138
Set type: interacting protein
Association: protein-protein associations from low-throughput or high-throughput protein-protein interaction data
Measurement: association by data aggregation

Genes (440):
PAICS KLHL22 COPA HIVEP1 KEAP1 YWHAQ OGT NEDD8 HUWE1 DDB1 STIP1 TPT1 IRF6 COG6 DCAF1 MINPP1 DCUN1D1 CDC25A TUBGCP3 COASY STON2 TULP3 ANPEP RAC2 AGR2
ACACA RAC1 EPB41L1 MYO1C SHKBP1 PYGB PSMD7 PRKCA PLCD3 KLHL15 USP7 EZR PFKM AMBRA1 DDA1 CCDC22 GPS1 DTL HSP90AB1 FBXW8 STAT3 KLHL8 SKP2 CRBN KLC4
SET DCAF4 RSU1 USP9Y DYNC1LI1 RBBP4 PSMC1 IRF8 GRWD1 RABGAP1 PSMD11 CASP3 TKFC SERPINB4 PSME3 PTPN14 TDRD12 PLA2G4A XPO5 SRP72 CCDC85B ELMO1 KNTC1 FBXO11 DNM2
FLNB UCHL3 SMG5 UNG FNTB COPB1 GDI1 VAC14 PPP2R1A TUBB2A CSE1L CBS CCT8 USP47 PPIB UBQLN1 FBXO6 KLHL9 EEF2 TRIM28 PSMD10 KLHL13 UBXN1 BRME1 DCAF16
MYO1F ANXA7 DCAF11 TMPO USP11 ACTN1 CLTA RBX1 SEC23A SYT1 TALDO1 ESYT1 KCTD3 SRP14 MYL6 IQGAP3 TLN1 DCTN2 XPOT EPB41L2 MAPK8 FANCM DDB2 FBXO7 SMN2
ZYG11B HMGB1 COPS5 PCBP1 FOS RAB7A TUBB3 SNAPIN PAGE1 GPA33 USHBP1 ANXA11 VPS35 GEMIN7 DTYMK PSMD5 SERPINB1 RBBP7 VSNL1 COPS7B ARF6 TUBB SNX2 CDK4 ANXA2
DYNC1I2 TP53 GEMIN2 NRDC MROH1 PIP4K2C KLHL24 BAG2 UBA52 KPNA2 PLOD3 BTBD2 CAPZA2 TAGLN2 YWHAZ COPS6 PKM COLGALT1 RAN BTRC CAPZA1 YWHAG EED EZH2 EHD1
PTER SEPTIN9 ARFGEF2 ARCN1 ZW10 CLPX DCAF6 MSN MDM2 NCKAP1 ACSS2 FBXO22 RPL5 EFHD2 DCAF12 CCT6A RAB5B COPB2 TP53I3 EXOC4 MYO6 CUL9 AP3S1 UNC45A PPM1G
PYCR3 MYL6B PRKACA OXSR1 IQGAP1 KIF5B DNAAF5 TUBGCP2 AIMP1 CUL5 CDKN2A CKS1B RCC2 DCAF8 ZMYM6 COPS8 RAB11A TRPC4AP SEPTIN2 TSPYL4 WDR11 CCT5 ELOB ANKRD17 NUDC
CCT7 GRK5 ATP6V1H PHGDH COG4 LRR1 KPNB1 FIG4 GLMN UBC FASN MBIP FLNA CEP170 CD9 CUL4B GRB2 NPM1 COPG2 ELOC CUL3 CLTC FANCI ZMYM4 TOR1A
MYH9 NTPCR RPS27A IPO4 FBXW11 CCDC8 MVB12A MYO1E WDR77 CAND1 GEMIN4 ATP6V1B2 IKBKB SCP2 BAG6 XPO7 TP53BP1 DYNC1H1 TSPAN10 ALYREF BAG3 ACSL4 BPNT1 SERPINB6 IPO5
CUL1 ENAH PSMD1 PSMC3 PDIA3 PFKL FUBP1 ANKRD13A COP1 FBXW9 SMG1 COG1 ERCC8 C11orf58 CUL4A SEPTIN7 TOR1AIP2 PSMD3 PRPS2 ANKHD1 STARD10 RACK1 RAB5C FBXO17 PLIN3
NUDCD3 CUL7 NAP1L1 AP1B1 RCBTB2 ACTA2 COPS7A BZW1 CLTCL1 PFKFB2 GPN1 COPZ1 ABRAXAS2 PPIA NADSYN1 FANCD2 PRKDC LTN1 CLPB XPO1 COPS2 LDHA OSBP MAD2L1 PRDX1
PDCD6 CCT2 CAPG CFL1 COPS3 ACTG1 UBE2O GPRASP2 MID1 PSMD14 BABAM2 HIVEP2 MAPK3 PRMT5 USP28 FBXW5 MYH14 PSMC5 BTBD9 ARHGDIB MYL12B G6PD NEDD4 RAB11B MYH11
RAB10 PLEK2 ASAH1 DCAF10 SPTAN1 CES2 LGALS4 PLS1 MAP7 PSMC2 DSTN SPTBN1 PSMD6 SUPT16H SERBP1 NUDT16L1 CCT4 KLHL20 KLHL18 WDTC1 GEMIN6 COPG1 TNPO1 DCAF15 PDXK
ARHGAP1 BABAM1 ARRB1 FBXW4 ECPAS GAPDH CAST ARF1 TRAF1 HNRNPUL1 DDX20 LASP1 IQGAP2 STAT1 PSMD12 DRG1 CDC34 WRAP73 SKP1 MYO1B BORA SGTA FBXO44 IRF5 ACTB
STRN3 TTC39B UBA1 LAP3 RNF20 PFKP KLHL42 PAAF1 FLNC CYFIP1 KRT79 CCT3 ILF3 BTBD1 JUN ERCC6 CAPZB MX1 COPS9 RCN1 TCP1 LRRC14 HSPA8 PSMD2 SUN2
GNE BZW2 PCNA OLA1 SMG7 APC SRP68 CUL2 ST13P4 TPM3 EPS8 PSMC4 FEM1B ENO1 PSMA7
